Organism: Homo sapiens
Source: Enrichr library Tabula Sapiens
Set type: marker genes of a cell type
Resource: https://tabula-sapiens-portal.ds.czbiohub.org/

Genes (100):
ADIPOR1 AHSP ALAS2 ANKRD9 ARL4A ATP5F1E BCL2L1 BLVRB BNIP3L BPGM BSG CA1 CA2 CPEB4 DCAF12 EIF1 EIF1AY EIF5 EPB41 EPB42 FBXO7 FBXO9 FECH FKBP8 FOXO3
FTH1 FTL GABARAPL2 GLRX5 GMPR GPX1 GUK1 GYPB GYPC H3-3A H4C3 HBA1 HBA2 HBB HBD HEMGN HMBS KLF1 KLF3 LGALS3 MAP2K3 MARCHF8 MIMS2 MKRN1 MT-CO1
MT-CO2 MT-CO3 MT-CYB MT-ND4 MXI1 MYL6 NCOA4 NFIX NUDT4 OAZ1 PIP4K2A PRDX2 RAD23A RBM38 RBX1 RHAG RIOK3 RNF10 RPL21 RPL41 SEC62 SELENBP1 SERF2 SLC25A37 SLC25A39
SLC2A1 SLC4A1 SNCA SOD1 SPTA1 STOM STRADB TENT5C TERF2IP TFRC TMCC2 TOP1 TPT1 TRAK2 TRIM58 TSC22D3 UBA52 UBB UBE2H UROD WNK1 XPO7 YBX1 YBX3 YPEL3

Gene set: Thymus-erythrocyte
